# PMC7315412-ao0c00859.nxml--LTxRs With AR Vs Stable LTxRs AR

Organism: Homo sapiens
Source: Enrichr library Rummagene transcription factors
Set type: gene sets mined from supplementary tables of open-access papers
Resource: https://rummagene.com/

Genes (28):
F11, PON1, C6, APOA2, MST1L, KLKB1, MST1, ITIH4, GAPDH, CPN1, C7, APOA1, ACTB, APOC3, CLU, CFB, PIGR, ITIH1, CFH, C3, FBLN1, ECM1, AMBP, C8B, CFI,
VWF, VTN, TLN1

Study: PMC7315412
